Acid phosphatases (ACP)
Drosophila melanogaster, FlyBase gene groups

Identifier: FBgg0000961
Parent terms: subgroup of Phosphatases (PHOSASE)

Members (11):
- Acph-1 (Acid phosphatase 1)
- CG1637 (uncharacterized protein)
- CG6656 (uncharacterized protein)
- CG9449 (uncharacterized protein)
- CG9451 (uncharacterized protein)
- CG9452 (uncharacterized protein)
- Epp (Ecdysteroid phosphate phosphatase)
- Mipp1 (Multiple inositol polyphosphate phosphatase 1)
- Mipp2 (Multiple inositol polyphosphate phosphatase 2)
- primo-1 (primo-1)
- primo-2 (primo-2)
